thyroid-stimulating hormone signaling pathway
Canis lupus familiaris, Gene Ontology annotations

A G protein-coupled receptor signaling pathway initiated by thyroid-stimulating hormone (thyrotropin) binding to its receptor on the surface of a target cell, and ending with the regulation of a downstream cellular process, e.g. transcription.

Identifier: GO:0038194
Synonyms: thyrotropin signaling pathway; TSH signaling pathway
Parent terms: is a G protein-coupled receptor signaling pathway
Aspect: biological process
Evidence codes: IEA electronic annotation; ISS sequence or structural similarity

Genes annotated directly (1):
- TSHR (thyroid stimulating hormone receptor): involved in, IEA; ISS
